# induction of positive chemotaxis

Organism: Rattus norvegicus
Source: Gene Ontology annotations
Aspect: biological process
Evidence codes: IBA biological aspect of ancestor; IDA direct assay; IEA electronic annotation; ISO sequence orthology; ISS sequence or structural similarity; TAS traceable author statement

Any process that initiates the directed movement of a motile cell or organism towards a higher concentration in a concentration gradient of a specific chemical.

Genes annotated directly (11):
- Vegfd (vascular endothelial growth factor D): involved in, IBA; ISO
- Pgf (placental growth factor): involved in, IBA
- Vegfc (vascular endothelial growth factor C): involved in, IBA; IEA; ISO
- Creb3 (cAMP responsive element binding protein 3): involved in, ISO
- Ntf3 (neurotrophin 3): involved in, ISO
- Cxcl9 (C-X-C motif chemokine ligand 9): involved in, TAS PMID:14568964
- Vegfb (vascular endothelial growth factor B): involved in, IBA; ISO
- Scg2 (secretogranin II): involved in, ISS; ISO
- Il16 (interleukin 16): acts upstream of or within, ISO | involved in, IEA
- Hmgb1 (high mobility group box 1): acts upstream of or within, IDA PMID:14744997
- Vegfa (vascular endothelial growth factor A): involved in, IBA; ISO

Genes annotated directly: acts upstream of or within, ISO (6):
Fgf10 Ccl21 Prkca Artn Cxcl12 Ager

Shown not to apply (1):
- Creb3 : involved in, ISO

Identifier: GO:0050930
Parent terms: is a positive regulation of positive chemotaxis
